Organism: Homo sapiens
Source: GenCC gene-disease validity submissions

Genes (2):
- ABCC4 (ATP binding cassette subfamily C member 4 (PEL blood group)): moderate (autosomal recessive, ClinGen) PMID:11856762 PMID:26316625
- TBXA2R (thromboxane A2 receptor): moderate (autosomal dominant, ClinGen) PMID:7929844 PMID:9152406

Disease: qualitative platelet defect
Identifier: MONDO:0001197
